# CHEK1 (checkpoint kinase 1)

Organism: Homo sapiens
Source: KEA3, Cheng.KSIN library
Content: kinase-substrate interactions compiled by Cheng and colleagues

Substrates (23):
AURKB, BLM, CDC25A, CDC25B, CDC25C, CLSPN, CSNK2B, E2F3, FANCD2, FANCE, ING1, LATS2, MAPT, MDM4, NEK11, NFKB1, PPP2R5D, RB1, SNCB, SYK, TLK1, TP53, TP73
